GATA6 (Homo sapiens): relations recorded in MSigDB transcription factor motif sets

GATA6 controls expression of ABCB5; ACKR1; ADCY6; ADCYAP1; AHCTF1; ANGPT2; ANKS1B; APMAP; AQP1; AQP3; ARAP2; ARHGEF10L; ASCL2; ATP2A3; ATP6V0A4; BCL6; BCO1; BIN1; BMP6; BPGM; BSN; BTG2; CACNA2D3; CACNB2; CARD6.
GATA6 controls expression of CASZ1; CDC42EP3; CDH2; CDIN1; CDON; CELF4; CFAP161; CIAO2A; CLEC18C; CLRN3; CMTM6; CNTLN; COL4A3; COL4A4; COX8C; CPA1; CREB5; CS; CTCF; CTNNA3; CTSE; CXCL13; DCX; DDR2; DENND1B.
GATA6 controls expression of DIAPH3; DOCK8; DOCK8-AS1; DSPP; ECHDC2; ECT2; EDA; EEF2KMT; ELAVL4; ENO2; EPB41L3; ERG; ERRFI1; ESRRB; ESRRG; ETV5; ETV6; EYA1; FABP2; FAM107B; FAM72A; FAM91A1; FBRS; FMO1; FOSL2.
GATA6 controls expression of FOXA1; FOXH1; FOXP1; FST; GABRA2; GATA1; GATM; GBX2; GFRA3; GPBP1; GPR155; GREB1; GSC; HNRNPA2B1; HOXA1; HOXA4; HOXB3; HOXB6; HOXC4; HPSE2; HS3ST5; IGFBP5; IL10; IL7; IQGAP1.
GATA6 controls expression of IRAG2; ISL1; ITGB3BP; ITPR1; JARID2; KCNH5; KCNJ15; KCNK5; KDM3A; KDM6A; KIZ; KLF12; KRT15; KRT23; KRT77; KTN1; LECT2; LEPR; LEPROT; LGSN; LHX6; LIMS1; LIX1; LMO3; LRCH2.
GATA6 controls expression of LRGUK; LSAMP; LUC7L3; LYL1; MASP1; MATN1; MEF2C; MMP23A; MMP23B; MND1; MOGAT2; MOS; MTTP; MYBPC3; MYCT1; MYO1C; MYRF; NECTIN2; NOCT; NOG; NR2F1; NR2F2; NR5A2; NRAS; OLFML3.
GATA6 controls expression of OTX2; PCDH9; PDE3B; PDGFRA; PDZD2; PFKFB1; PHC2; PIP5K1B; PITX2; PKIA; PLAC1; PLAGL2; PLXNA2; PNLIP; PNLIPRP1; POFUT1; POU2AF1; POU4F2; PPARGC1A; PPM1E; PRRX1; PSD4; PSMA1; PTGDR2; PTPRG.
GATA6 controls expression of PUM2; PWWP2B; PYY; RAI1; RBFOX1; RBPMS; REG4; RGS3; RHAG; RNF112; RNF186; RORB; RSBN1L; RUNX1T1; RUNX2; SALL2; SAXO4; SCUBE3; SERPINB4; SETD2; SEZ6L2; SFRP1; SFRP5; SGIP1; SIX1.
GATA6 controls expression of SKIDA1; SKIL; SLC10A2; SLC18A1; SLC39A14; SLITRK2; SMAD5; SNTG1; SNX1; SOBP; SORBS1; SOX5; SPINK4; SPOP; SPRY4; SRGAP1; ST13P4; ST13P5; STC1; STON2; SYNDIG1; SYT7; SYVN1; TAB3; TACC1.
GATA6 controls expression of TAFA1; TBX4; TBX5; TCP11L2; TFAP2D; TFR2; TGIF1; TGIF2; TIAL1; TLE4; TMEM71; TNK2; TPH2; TRPS1; TSC22D1; TSPAN12; TSPAN32; TYRO3; UBE2H; UPP1; URM1; USP26; VAX1; VIT; VSNL1.
GATA6 controls expression of WAPL; WNT11; WWP2; XPO6; ZBTB7A; ZBTB7B; ZFPM2; ZMYND8; ZNF781.
GATA6 has its expression controlled by ATP12A; FOXA1; FOXF2; FOXJ1; FOXO1; FOXO4; GATA1; GCM1; GTF3A; HNF1A; IRF1; IRF7; IRF8; LMO2; MEIS1; PAX4; POU1F1; POU3F1; PTF1A; SP1; STAT1; STAT2; ZEB1; ZIC1; ZIC2.